Phenotype: mushroom body medial lobe
Species: Drosophila melanogaster
Database: FlyBase phenotype annotations (phenotypic class, or the anatomical structure affected)
Description: A bundle of Kenyon cell projections that arises from the anterior end of the pedunculus and projects medially. It consists of three components: the beta lobe, beta' lobe and gamma lobe.
Identifier: FBbt:00005408
Synonyms: horizontal lobe of mushroom body; medial branch of mushroom body; medial lobe of mushroom body; ML
Parent terms: is a synaptic neuropil domain; is a mushroom body neuropil subdivision; part of lobe system of mushroom body
Child terms with annotated genes: medial lobe of adult mushroom body (57); medial lobe of larval mushroom body (3)

Genes whose perturbation gives this phenotype (4):
- ey (eyeless): ey<2> PMID:10903173; ey<R> PMID:10903173
- trio (trio): trio<E4.1> (somatic clone) PMID:10798397
- X11L (X11L): X11L<80> PMID:23658195
- ssh (slingshot): ssh<1-63> (somatic clone) PMID:15572110; ssh<1-11> (somatic clone) PMID:15572110

Further genes annotated to more specific terms (58):
14-3-3zeta, babo, bif, bun, bwa, cas, Cdc42, CG32572, CG3638, chic, cib, DAAM, dac, dati, drl, drosha, Dscam1, dsh, eas, ecd, EcR, Eip75B, ena, Eph, fdl,
fmb, Fmr1, fne, Git, Graf, Hr51, inc, kis, Lar, Mgat1, mud, Nab2, Nos, Nrg, plum, Ptp69D, Ptpmeg, retn, robo3, Rpn6, Rpn8, sgl, sick, sle, SMC1,
Tao, tap, Ten-a, tum, twf, Ube3a, usp, Wnt5
